Congenital Cataracts, Facial Dysmorphism, and Neuropathy
Rattus norvegicus, Rat Genome Database disease ontology annotations

Identifier: DOID:9005826
Synonyms: CCFDN; CONGENITAL CATARACTS-FACIAL DYSMORPHISM-NEUROPATHY SYNDROME; Congenital cataract with facial dysmorphism and neuropathy
Parent terms: is a cataract; is a nervous system disease; is a Craniofacial Abnormalities
Evidence codes: ISO sequence orthology

Genes annotated directly (2):
- Ctdp1 (CTD phosphatase subunit 1): ISO from OMIM; ISO from CTD PMID:16194727; ISO from ClinVar PMID:17576681
- Gja3 (gap junction protein, alpha 3): ISO from ClinVar PMID:21031021
